xeroderma pigmentosum group A
Mus musculus, Alliance of Genome Resources disease annotations

A xeroderma pigmentosum characterized by involvement of the central and peripheral nervous systems in addition to cutaneous lesions that has material basis in caused by homozygous or compound heterozygous mutation in the XPA gene on chromosome 9q22.

Identifier: DOID:0110843
Synonyms: xeroderma pigmentosum 1; xeroderma pigmentosum complementation group A; xeroderma pigmentosum I; XP1; XPA; XPA-RELATED CONDITION
Parent terms: is a xeroderma pigmentosum
Evidence codes: IEA electronic annotation; TAS traceable author statement

Associated genes (2):
- Xpa (xeroderma pigmentosum, complementation group A): implicated, TAS (Xpa<tm1Tnka>) PMID:8751968 | implicated via orthology, IEA based on RAD14 (Sce), XPA (Hsa)
- Ercc4 (excision repair cross-complementing rodent repair deficiency, complementation group 4): implicated via orthology, IEA based on xpf-1 (Cel)
